microRNA set: renal filtration (GO:0097205)
Species: Mus musculus
Database: miEAA, GO Annotations indirect mature

microRNAs (3):
- mmu-miR-124-3p
- mmu-miR-30e-5p
- mmu-miR-499-5p
